Organism: Homo sapiens
Source: Harmonizome dataset DrugBank Drug Targets
Set type: drug
Association: protein-drug associations by manual literature curation
Measurement: association by literature curation

Genes (1):
- ADRB1 (adrenoceptor beta 1)

Gene set: Esmolol
A carboxylic ester that is methyl 3-(4-hydroxyphenyl)propanoate in which the hydrogen attached to the phenoic hydroxy group is substituted by a 2-hydroxy-3-(isopropylamino)propyl group. A cardioselective and short-acting beta1 receptor blocker with rapid onset but lacking intrinsic sympathomimetic and membrane-stabilising properties, it is used as the hydrochloride salt in the management of supraventricular arrhythmias, and for the control of hypertension and tachycardia during surgery. (Chemical Entities of Biological Interest Ontology, CHEBI_4856)
Link: http://www.drugbank.ca/drugs/DB00187
